Kinase: AuroraA
Species: Homo sapiens
Database: KEA3, NetworKIN library
Content: substrates predicted by NetworKIN

Predicted substrates (144):
BRCA2, CDC20, CCNE1, PCLAF, PPP1CC, ARHGEF7, CTNNB1, CKAP5, PCNT, AP003355.2, BUB1B, FANCI, PSRC1, AURKB, ANAPC5, PARD6A, SPAG5, KCNK18, KIF2C, GINS2, CEP55, FZR1, PSMD7, MBD3, CLASP1,
GTSE1, PRKACA, AKT1, PML, TACC3, PRKAR2B, PSMC2, PSMD9, PSMB3, PTPN1, NEDD9, KIF14, TP53, NCAPH, CDC23, PARP4, PTTG1, KIF23, PSMD1, CCNB1, BUB1, ZNF217, AURKA, EMSY, DCP2,
KIF4A, TOP2A, PSMD2, CDCA3, CDC26, CCNA2, IKBKG, NME1, KIF20A, SETD2, CENPE, NCAPG, ANAPC2, PLK1, OIP5, PSMC3, RBMX, PRDM14, MYBL2, MELK, PSMC5, CDC25B, MKI67, ANAPC1, MAP9,
TRAF4, CEP192, SKA2, INCENP, TGIF2, PBK, CSNK1E, CCNB2, HDAC3, CHUK, NCOA3, NEK2, LLGL1, CDK17, MCM2, RAB3GAP2, RAD51AP1, PSMF1, CTNND1, SKA1, NCOR1, PSMA3, CCND1, PSMD11, AURKAIP1,
KIF11, ASPM, TACC1, NFKBIA, CTNNA1, PSMA6, DLGAP5, IKBKB, MYCN, AJUBA, CPAP, NUSAP1, PSMA5, MAD2L1, CDCA8, CENPU, CDC16, PSMA4, FEN1, CLIP2, ANAPC7, PSMC4, TRIP13, PSMD14, PSMB6,
PRC1, CEP135, ISL2, TBL1X, TBL1XR1, SLC1A2, TPX2, ESPL1, TK1, RACGAP1, DCTN2, TTK, MVP, ANAPC10, BRCA1, PSMC1, ANAPC4, SKA3, NDC80
